ZAP70 (zeta chain of T cell receptor associated protein kinase 70)
Homo sapiens, KEA3, STRING library

Content: functional partners from STRING

Associated proteins (1921):
LIG4, CFLAR, SDR9C7, RERG, TAPBP, AR, MAP3K6, LRRN1, TRAF1, CD46, PAK4, PLCG1, BMP8B, HSP90AA1, SPIB, HSD17B6, ANKRD30BL, GOPC, CCL5, PRF1, SOCS4, PLCL1, RCC2, NKG7, APOE,
TLR4, LGALS3, HDAC7, RAB7B, TNFAIP3, CALM1, KDM6B, HAMP, SPEN, YWHAG, BPGM, AMH, PLAGL2, CHPT1, MSTN, UNC13D, NME6, TRAF3IP3, NCK2, BIN2, RGS7, FCMR, CDC25A, CASP1, RPL7,
EGR1, PRKAB2, MGAT5, IRS1, MALT1, GAB4, FOSB, FGFR1, CLIC3, PTEN, RIT2, NLRP3, RASL10B, NHERF4, DNAJC10, LDHAL6A, CD247, USP32, KITLG, SLC33A2, ATXN2L, CD80, PMEL, POTEF, CD69,
SPN, VASP, ITCH, IGHV3-11, PVRIG, TLX1, SEMA4D, RHOD, PIGA, EGFLAM, CLEC6A, FCRL2, RASGRP1, SDK2, RPS6, JCHAIN, PRKAB1, AZI2, PSTPIP1, PIK3R5, MCM7, HCST, ENO1, MYLK, ARF6,
CALM3, LRRK2, NCF1, GRK2, SATB1, RORC, CORO2A, USP9X, ITIH4, ACVRL1, PLCB1, SASH3, MAP3K15, JAK2, NCKAP1, ANKRD36C, NFKBIE, CSF2, SASH1, RALA, PYCARD, WDR64, GRAP2, RELB, EPB41,
ISG20, ALG2, DUSP22, IL16, BST2, RASGRF1, PIK3CD, VPREB1, RHOBTB2, BCL2A1, ALG1, PADI4, CLEC5A, CAV1, USP12, PARD6G, RASAL3, KIF5A, DOK3, CSDC2, POLR2C, OR6J1, NME1-NME2, IL2RG, ITGAX,
KLRG1, SHC3, FCGR3A, ITGA7, SIGLEC7, S100B, TNFRSF1A, ARHGAP4, AXIN1, HSPA14, XPO1, CDK2, GRAP, ADRA1D, NCKAP1L, GDF9, DUSP5, CCL21, SOCS6, RAB27A, PACS1, SOCS3, LDHAL6B, CASP3, LTA,
PLCB4, ANKRD10, SH3BP2, MOG, GNRHR, ZCCHC4, RRAS2, ATR, MGAM, FKBP1B, CD160, SFXN1, VAV2, KIF14, CD3D, YBX1, GMFG, MYO9B, GLIS2, CLIP4, TCF7, RGS17, ALG1L1P, VAMP7, PLCZ1,
RGS5, TSSK1B, CSF1R, RTN4RL2, FBRS, EPS8, PSME3, DMD, XRCC3, OBSCN, ERAS, CD3E, EIF2AK3, SRC, WDTC1, NHERF2, OMG, PELI3, RHOF, CASK, DUSP9, TIMP1, PTPRC, EIF4E, PPP2CA,
CCR9, PLCG2, TNF, PREB, MAPK13, CASP4, AOC3, FRAT1, DERL2, RAB4A, NEDD9, TXNDC8, IGSF22, IL6, ASNS, HMOX2, BLK, NTF4, ICAM1, ACKR2, DDX3X, DNM2, CARHSP1, IPCEF1, CCR7,
CD6, RERGL, SNRNP70, PPP2R5B, BCL11A, TSSK3, EVI2B, DHRS9, KIT, FAM174C, IL21R, DAPP1, PDP1, CYTH4, RIT1, FAU, CSH2, BMX, EIF4B, FKBP1A, NR4A1, SCAMP4, CD244, KLRC1, XCL1,
PIK3R1, BRD4, IL9R, SYNJ1, RASA1, ARL5B, ONECUT1, GDF10, PTPA, FEN1, RABL2A, TCF3, LIFR, UAP1L1, TGFB3, VCP, DOLPP1, DUSP7, DLG5, IRS4, RPSA, INS, ITGAE, ITGA6, DERL3,
INPP5E, DLG2, DOK5, CORO1A, ARHGAP27, IRF8, BZW2, OS9, CLLU1, PABPC1L2A, CD27, MNDA, HSPA6, RAB11B, PAG1, INHBB, LRIT1, ENTPD1, CD1C, CD70, ARHGAP9, MAGT1, IFIH1, HSPD1, BCL6,
TLR7, CASKIN2, IL2RA, RABGEF1, PRDM1, PI4KA, NUDT16L1, INPPL1, NCR3, EFNB1, A2M, TGFA, CD1A, IL7, PGGHG, KDM6A, DOK2, DLG1, RAG2, SPART, HMGB2, KHDRBS1, SLC4A1, SCGB1D1, EGR3,
GIT2, P4HB, CLEC2B, MFNG, DUSP3, FKBP3, ITGA2B, KLRK1, ALDOA, UBE2J1, EGFR, PPM1G, RPS9, CD7, KLF2, ITGA9, PTK2B, RAP2A, CABIN1, ZNF471, IRAK4, CCL17, NT5C, DPP4, SAMD5,
CIITA, ETNK2, PPP2R5C, MAPK4, JUNB, SLC35B2, CD226, PTPRCAP, FKBP15, NCR2, CD3G, MMP12, IGFN1, TNFRSF10A, ANO9, BLNK, CD59, C4BPA, PP2D1, GYPA, BCL11B, PTPN4, PSD4, ICOSLG, FCGR2A,
PSMC4, STIP1, KIF21B, P2RY8, LAMP1, TAGAP, TUBB, SWAP70, TNFRSF1B, EFNA3, TSSK6, CXCL8, TNFSF13B, GYS2, CD2, ADGRL1, PDIA2, ATP7A, H3-7, CYCS, USP2, PDCD1, HDAC9, LEF1, ARCN1,
MTHFD2L, SOCS2, RAB39B, IL15, UBE2N, PARD6B, ITPR1, GIMAP7, FN1, HTN3, NACA, IL2RB, PXN, SYNRG, SMAD7, ITGAV, PTPRT, GSK3B, CD53, P2RX7, NFAT5, TUBA1B, CXCR3, CASP9, ARF5,
RAET1E, LLGL1, NRROS, IQGAP1, APOA1, PPT2, TMEM102, NFATC3, CPE, METAP2, PLCL2, SH2D1B, PTPRG, APC2, HSPA8, SKAP1, RAC3, PI3, NUCLEOLIN, LEFTY1, IL22, DLG4, CYBB, RAD51D, YES1,
RPS12, PTPRF, EPS15, NFKBIZ, FKBP9, DIRC3, ACP1, HNRNPK, CCL19, SERPINA1, P3H4, SOCS5, LYL1, HSD11B2, DGKA, RGS6, CD72, SSH3, ASAP2, PABPC3, ZBTB4, IL5, PAIP1, MYCN, PDGFRB,
MAPK7, HLA-DQA1, LLGL2, PPTC7, EIF4A2, NUMB, PPP1R16B, AP3M2, CEBPB, IGHV3-43D, KRT5, ADAM29, TXNDC2, POU2AF1, RPL27, PIK3C2B, TXN, IRF1, ACAP3, ARL14, CEACAM5, BTN3A2, DVL3, RSRC1, PTPN5,
ITGA1, PTPN6, CBLC, SPRED3, ZBTB16, NEURL1B, TREM1, CD200, CDC6, SOS1, ARL15, YWHAB, STAT4, GATA1, ZNF831, FRS2, PIK3CA, ZNF410, TAB1, CEACAM1, PHB2, YBX2, SH2D2A, CD79A, CD40,
FRK, PIK3CB, TNS4, XCR1, ALB, PKLR, STK40, CR1, UBE2E1, PPM1E, SLC2A1, MYD88, GAK, RASD2, GZMK, UBE2I, DDX41, ARF4, EIF4A1, IKZF3, EDAR, GPLD1, SYK, LILRB2, CCL2,
DBNL, GAB2, TBKBP1, PPM1A, DCT, KLRB1, JCAD, IL6R, CHEK1, TAB2, MPEG1, TEN1-CDK3, RHBDL3, TYK2, NPW, RPL30, JUND, SSH2, UGP2, TIGIT, CD276, IL3RA, IL12RB1, PARK7, SPOCK2,
CD300C, E2F5, RDH5, UAP1, TNS3, TAF7, CCDC83, ALDOC, MAP2K2, BPTF, SDC1, FYN, LEFTY2, GATA2, SPEG, MYCBP2, SPNS2, FKBP10, RND1, ATP2A3, NFATC1, CDK1, CRK, RDX, ICAM2,
CCT8L2, EGR2, EGF, BCL3, FASLG, NME3, FKBP6, PGK2, OAT, FCER2, UBE2A, HAVCR2, RAP2B, SEL1L3, SLA2, BRCA1, NUDT16, PXMP4, IL10, RHEB, CANX, TMC8, PABPC1L, AGRN, CST7,
CTSA, TP53RK, FGFR2, IL13, STAT6, UBA7, TRAF3, INPP5D, FKBP11, HSPA9, AFF3, BCL10, PIK3CG, ENO2, UBE2R2, PDZD2, PDCD4, RGS18, SOS2, ZFYVE1, BTK, PRKAA1, ARL6, REN, NCR3LG1,
NFKBIL1, RHOU, TREML1, CCL7, PIP4K2C, MYSM1, NFKBIB, PPM1B, IFNAR1, CDK14, TBK1, RPLP0, IGLL5, IL2, CD4, RASL12, THEMIS2, RBPJ, TYROBP, RHOBTB3, DNTT, RAPGEF1, CCR2, FKBP1C, RRAS,
MAPK12, OBSL1, PGAM1, NHERF1, SLC2A14, TRAT1, BIRC6, RAB2B, CUL1, RGS12, HEBP2, IRS2, PTPRB, TAF7L, NME2, HLA-DPB1, CD52, PTPN9, NFATC2, RHOQ, TLR8, CXCL9, MAF, INHA, RHOC,
CD74, SHC4, ZFAT, CD44, ASB3, CFL1, DEF6, DLEU7, CARD16, RPL36, EVL, BCAR1, LINGO3, NFKB2, PSMC6, MYH9, IKBKG, LMO2, CARD11, TSPAN8, SIT1, THBS1, CSF3R, STAT5B, GZMM,
KCNA3, CCDC88C, LAX1, RGS10, MCL1, NECTIN2, ARL13B, TXNDC11, CARTPT, GP6, TLR9, ABTB1, LY86, BIRC3, ENG, MYC, REM2, RESP18, TNFRSF25, TUBA4A, ITGAM, PRKDC, SNX22, HNRNPDL, ARL4C,
BDH1, ATP5F1B, CDK4, MAP2K5, LILRA1, FOXO1, PTPN12, RGS2, ITSN1, CDH1, PDIA4, SH2D1A, IL10RA, CCT6B, TRIB2, IBTK, PLCH1, PPP3CA, ZFYVE9, LIN28B, CCL4, THY1, CD63, TRIB3, SQSTM1,
CD180, CD83, AKT1, ETNK1, EFNB2, RHOA, MSN, TRADD, TREM2, ATXN2, ARL8B, E2F1, SFN, ABI3, IL17A, PTPN2, HSP90AB1, HMGB1, KIAA1614, TNFSF11, FBN1, MME, ITGA10, PTPN11, TESPA1,
CSF3, CCDC88B, CRY1, TCIRG1, CD9, ASAP1, SLAMF7, ANKRD36, ICAM3, CYBRD1, LIMD2, EIF4G3, SFRP1, PDCD1LG2, PRDM10, CD1D, TPT1, GSTM3, ITGA11, KIR2DL1, LGALS9, MRAS, RPL9, ZYX, YBX3,
DVL2, ARHGEF28, RFXANK, BMP7, CR2, RAC2, ZNF667, TRAF2, FMOD, APP, RHOJ, IL1A, NFKBID, KRT10, CXCL12, SLC2A9, PTPRN2, NPM1, BMP8A, SLC4A9, NME9, SIGLEC15, TBC1D10C, CCR3, GNLY,
CTTN, NOTCH1, BCL2L1, HLA-A, GAS2L3, RAB7A, CHKB, SGK3, PPEF2, CXCR5, CDKN1C, TK1, HBA1, HLA-DRB5, PABPC4, HPGDS, APC, HSP90B1, CDK3, HFE, CYLD, PLAG1, INPP5K, PIK3R3, TGFB1,
HSPA4, DOCK1, GRAPL, BACE1, PRAM1, HMMR, RHOT2, IKZF2, CD96, ARHGAP15, PTPN13, SIL1, BDNF, RACK1, PPP1CA, UBE2D4, CXCR1, PNP, RNF41, SERPINB8, ADA2, ALG1L2, SELPLG, FCRL6, KRAS,
ERBB2, CSE1L, HLA-DQB2, ULBP1, NSMCE3, GDF15, TLR1, CD300LF, CD5, TFRC, MAP2K1, IGF1, ILK, CISH, CARD9, LIMS1, KLRF1, BANK1, FRMPD2, GPN2, FKBP4, AIF1, MCM2, TEC, AKNA,
OCRL, KIR3DL2, IL26, RASGRP2, MAPK11, PIK3R2, BTLA, STAT3, MELK, MCM5, HCK, ERLEC1, MICB, BMP5, PTPRR, KIF16B, RGS3, FCGR1A, PPP5C, LILRB4, FBXO42, NTF3, SMAD2, FOXP1, CDK17,
ERBB3, RALGPS1, PECAM1, GZMB, PTPRZ1, GNA15, LIME1, ITGA3, CRKL, NCF4, EFNA1, MAP3K14, PPM1F, SPTA1, STIM1, DAG1, RND2, RAB39A, MAP2K4, RASL11A, PRKCQ, NCR1, STIM2, CD81, PPIB,
UBE2Z, MS4A1, CREB1, CCL24, PASK, NFE2, PTPN14, HCLS1, CDC34, PCSK5, INHBA, CD68, FLT3, MYH8, RHOV, PLCD3, ENAH, ITGB7, STAT5A, PTPRU, IRGM, RAN, INHBE, RAD51B, ITGAL,
AFF1, CLNK, MYO1F, IQGAP2, PAPLN, TSSK4, LY9, MAPK3, CD33, IL17F, GIMAP8, CERS1, CASP8, SKIL, BZW1, KCNN4, WDR48, PPP4C, TGFB2, LCP1, GP1BB, CD28, ARL1, CD22, SCAF8,
RHOB, LPXN, RNASE6, ARHGAP5, B2M, KLHL7, EIF4G1, PIDD1, RGS9, SH2D3C, BSG, KLRC2, AK2, S1PR1, VCL, NLRP6, EZH2, HSPG2, HSPA1A, ITPKC, VAV1, PAK1, CD1E, PKM, CCDC88A,
PROX1, DUSP8, SHB, UBE2D1, ZNF622, FRAT2, BMP2, NMRK1, SKAP2, TYR, YWHAE, CLEC12A, UBE2E3, PTPN20, PARVG, NACA2, RGS20, RASSF5, PLD4, LDHB, FCGR3B, AIRE, KIR2DL3, ENO3, PTPN3,
ASGR2, RPSA2, RPL7L1, HSPA1B, CD37, GIT1, RPS6KA4, PMAIP1, PTS, IRF7, CD38, MGAT3, RPTOR, LNX1, CD2AP, CD58, IFNG, LAT, CD34, PTPRO, ARL10, VKORC1L1, POLM, CD86, PPIC,
WASL, IL7R, DVL1, ARL5C, CCR8, KLRD1, PRDM15, YARS1, PATJ, FAS, ITGA4, SPRED1, CPZ, IL1R2, SIGLEC1, PAK5, ANKRD2, AGXT, PARD3B, GUK1, DSTN, PLS1, PTPRN, TNS1, INPP5B,
TIMELESS, PTPN23, RAB25, HLA-DQB1, ABI1, NCF2, TXNIP, IRF3, IGHV3-15, TNFRSF11A, ULBP3, PPEF1, CHKA, GDF6, ORAI1, MAGEC2, RGS1, SOCS1, PTPN18, TCL1B, TP53, JAK3, ANKRD39, FMNL1, MAPK15,
CD1B, LILRB1, SH2B3, SLC6A7, CDK16, MGAT5B, DROSHA, NLRP14, NLRC5, MPP7, ARL11, PTPRS, RRAD, PRKCB, GAPDH, DDX17, INPP5J, UCK1, DUSP16, MIB1, ADA, HLA-DRB1, APPL1, DIABLO, IFNGR1,
FCRL5, VPS35, DNAH1, NOTCH3, PEAR1, EIF3H, ATAD2B, FCRLB, MRPL16, HLA-DMA, SOCS7, DOCK4, NR0B2, NEDD4, ENO4, ITPR3, AICDA, HIF1A, RGS14, PLAT, PPP1CC, UBASH3A, HLA-DRA, CD24, EOMES,
RDH16, CDK18, MDM2, TNFSF10, RAP1A, FKBP5, UBE2T, ANKHD1, CACNA1F, KRT19, HLA-DQA2, GRIP2, ARF3, NGFR, GFI1, MAPK10, IGF2BP3, MUC1, TCL1A, SIGLEC10, TLN1, TIAM1, WAS, DCLRE1C, DYRK3,
CLEC2D, PLEKHA2, YWHAQ, GAPDHS, GDF1, TLR6, TRIM23, IGF2BP2, MCM3, JUN, HSD17B2, EFNA4, OR5M1, ANXA5, ARHGEF1, RGS16, PABPC1L2B, GP9, CSNK2B, LRIT3, CPLANE2, FLT3LG, SRPK1, PIGG, DOCK2,
SMAD3, BIRC2, UBE2L6, FGA, DUS3L, TNFRSF18, BMP4, CXCR6, CCL20, CDK6, WIPF1, CBLB, RASGRP4, CCR1, ITIH3, RHOG, IL1B, MAPK9, DOK7, DDX5, HSPBP1, RHOH, PLCB3, CCT6A, RPL10L,
CD8A, BMP6, FES, FCER1G, RUNX3, PPP2R5D, SLAMF1, ARL8A, DUSP6, RASL11B, SH3BP1, ABI2, GRIP1, PGAM2, MAP4K1, RAC1, PLA2G4A, PIM3, BAD, UCK2, SPON1, APPL2, CD40LG, PTPRA, IL18,
CD47, SLC22A4, NFKB1, IL1R1, RAG1, SEPTIN1, H2BC21, PIM1, TAMALIN, UBE2E2, MAP3K3, GDF5, CDC37, CBL, SULT2A1, HLA-G, MICA, ITGA2, PALS1, RELA, DUSP4, MZB1, HLA-E, FOLH1, CAPZB,
MMP3, ALDOB, LTB, MET, PDZK1, CDKN1B, PABPC5, HSPA12B, F2, TNFRSF8, NME7, UBE2W, CPN1, PTPRQ, CXCL13, RPS4X, PPP5D1P, KLHL6, TXK, CCRL2, TTN, ARRDC5, RASD1, UBE2L3, DUSP10,
LAIR1, CRIP1, RAB11A, COLEC10, LILRB3, LAPTM5, GBA1, SHC2, PTCRA, PTPN1, COL4A1, GRID2IP, WASF2, ITGB3, RASGEF1B, DIRAS1, PEDS1, NME4, RGS13, TOX, DLL1, HUNK, RAP2C, PARD3, FGF2,
MBP, IGF2, CD79B, APOBEC3G, RASGRF2, MIB2, PLCD4, EYS, CD209, ARL4D, SLA, SELE, HLA-DOB, FURIN, HDC, NUMBL, REL, LILRA4, MPDZ, NEU2, FLNA, DLG3, GPI, PBX1, PPP2R5A,
TRAP1, FGF13, TARDBP, RND3, MYO1G, XCL2, INHBC, IL1RAPL2, NPTN, SLC11A1, ARHGDIB, ARL17A, PDPK1, VILL, HELZ2, HDAC1, MTOR, DNM1, ARL3, RAD51, LDOC1, ART1, TNFRSF13C, HLA-B, BAZ1B,
SELP, NODAL, STAT1, ATM, USP10, INS-IGF2, TNFRSF13B, EZR, PTPRM, CDC42, TLR10, ITGA8, ACTG1, BUB1B-PAK6, RPL7A, IL3, FMN1, HGS, PGAM4, PPM1K, TRIB1, CTCF, UBE2D2, TIMD4, APBB1IP,
RNASEL, PDLIM7, TBX21, MYO1E, UBE2K, PDP2, SHC1, ACTA1, RHOT1, KIF1A, BAG3, GIMAP5, TAL1, NME8, EP300, GEM, MATK, MAPK14, TNK1, IL9, ITGAD, TNFRSF4, RPL22L1, KIR2DL4, UBE2U,
PARD6A, HACE1, ANKRD45, IL18RAP, CFL2, PDZD11, NPTXR, RASGRP3, PTPRH, KIFC2, MAPK1, JAK1, RGS4, PHLPP2, PRLR, PAK3, STAP1, SMAD4, ITSN2, VDR, CCND1, TSG101, COPB1, SLAMF6, PAX5,
GDF2, CSK, CD84, MAP2K7, RASL10A, PSMA1, ARL5A, LDHC, FKBP8, FYB1, ARL16, PLD2, GTF2I, FAHD2B, SLC33A1, GPSM3, ACAP1, IL4, NT5E, IL12RB2, TNFSF13, PABPC1, TLR5, ITK, POLR2B,
MKKS, SPNS3, RAP1B, TRAF5, LPL, XIAP, EIF4G2, HSPA2, PACS2, IFI16, SPRED2, ITGA5, SF3B1, GDF11, RAB4B, CCL3, EFNA2, NACAD, RPL22, ARF1, GSN, THEMIS, GATA3, LPAR5, CXCR4,
EFNB3, UBE2S, SHANK1, EPS15L1, CDKN2B, IDO1, PAK2, PTPRD, TEX47, BCAR3, GYPC, OLIG3, ETS1, TNFSF4, WHRN, NRAS, GRB2, DIRAS3, SPI1, PGK1, MCF2, MAP3K8, TSPAN32, IGF2BP1, EIF2A,
SGK1, ZFYVE19, LAT2, RPLP1, VWA8, DOK1, RAD51C, ARL9, DNAJC27, NGF, TONSL, HLA-DPA1, TNFSF9, PIK3AP1, CD48, MAP3K7, SLC9C2, ITGB2, NPSR1, PLCB2, LAG3, ID3, WDFY4, ELN, CDKN2A,
PTPRK, IL1RN, EDA2R, PPM1D, DUSP1, RAB2A, RGS8, MAPK8, LSP1, MAGI3, C1R, WDR31, CSF1, TTC24, CX3CR1, MYO1D, COBLL1, YWHAZ, REM1, LDHA, TUBA1A, RHEBL1, VCAM1, YWHAH, HSPA5,
ARHGAP30, CD19, HSPA13, RGS19, TCEAL1, UBE2O, CARMIL2, TTC4, CSF2RB, E2F3, TNS2, UBASH3B, SIRPG, EEF2, ACAP2, PLCH2, HBZ, IRF4, TUBB2A, ALAS2, TNFRSF14, TLR2, FOXO3, ANKRD28, HSPA1L,
IGLL1, GPR55, NFAM1, CLEC7A, TRAF7, PLXNA1, REXO1, UBD, RABL2B, PDIA3, CYTIP, NAALADL1, NME5, CCR6, DDX1, RAB14, ARHGEF6, DSPP, S1PR4, ZEB1, TGFBR2, ACTB, RGS11, CRTAM, ABHD17A,
FOXN1, MYOM1, LRCH4, ITM2A, UBE2G1, IGDCC3, UBE2C, E2F2, TNFRSF17, SYNJ2, LILRA5, CD8B, FRS3, PPM1N, PABPC4L, CDK15, HRAS, RGS21, FGR, ZBTB20, CCND3, PTPN22, NMRK2, SELL, NOD2,
ASAP3, P2RY10, PAICS, SH3GL1, NR3C1, ANKRD17, GZMA, PLEK, FADD, CUL5, BMP10, TBX1, FGD3, CD274, RPL10, CCT7, CXCR2, PPP2R5E, SMAD5, P2RX1, ITGB6, VAV3, CCT8, FKBP2, GAB1,
ACACA, ARL4A, TRIM31, PLD1, PLCD1, IRAG2, GDF7, UBE2D3, GEN1, CTNNB1, FERMT3, PTK2, F3, YY1, PTPN7, ETV6, PLCE1, RIGI, SYNJ2BP, TICAM2, GLG1, FCRL3, STAT2, GYS1, SSH1,
PRKAA2, MAP3K5, TSKU, GZMH, HLA-C, EFNA5, ITPKB, MAL, RALB, FOXP3, FGF8, PPP6C, SAMSN1, ALG11, CSNK2A2, AXIN2, KLRC4, MYL4, CABP1, ULBP2, SKP1, GDF3, GPR174, LONRF2, TIGAR,
SERPINB7, SAMHD1, DDX6, CCND2, STK11, ABL1, DOCK8, CASP5, KIR3DL1, SLC37A3, PVR, PPP2CB, TSSK2, ZBTB7B, ACACB, FCRLA, LYN, IL17RA, MAPK6, KIAA1755, CLEC1B, PTGER4, COX4I1, PTPRJ, HSPA12A,
BMP15, RAB42, DUSP12, TNFRSF9, IKBKB, CTLA4, INF2, NCAM1, PNMA8B, RPL5, IKBKE, A1BG-AS1, OTUD7B, ARL17B, PDZD7, TRAF6, ACTR2, PPP1CB, DERL1, LYZ, PDGFRA, BATF, PPP3CC, LCK, MMEL1,
DMC1, FKBP7, KIR3DL3, FCGR2B, EIF2S3, UNC93B1, BCL2L11, PTPN21, GSTM2, IGHV4-38-2, PPM1L, LCP2, SHANK2, DIRAS2, SEPTIN10, IRF5, IKZF1, UBE2B, SPNS1, PTPRE, LRGUK, LNX2, IL23R, MTHFD2, USH1C,
CD300A, SLC11A2, HLA-F, FOS, NFKBIA, NCK1, IL4R, DOK6, UCKL1, BMP3, CARD10, PLS3, EDN1, CXCL10, ERVW-1, TLR3, ILKAP, AGTR1, DNMT1, VEGFA, SH3KBP1, RHOBTB1, CAMK2B, CCR5, FKBP14,
JUP, RFTN1, ICOS, NADK, PPP3CB, PIM2, NME1, DOK4, CDKN3, RALGPS2, ESR1, ITGB1, STX11, DUSP2, UEVLD, FNDC3B, RPS6KB1, NIM1K, RAB12, CADM1, LIN28A
